Tuft-like cell, Thymus
Homo sapiens, CellMarker 2.0

Papers: Novel Combination of Surface Markers for the Reliable and Comprehensive Identification of Human Thymic Epithelial Cells by Flow Cytometry: Quantitation and Transcriptional Characterization of Thymic Stroma in a Pediatric Cohort. Frontiers in immunology 2021 (PMID 34659232)
Tissue: Thymus
Condition: normal

Marker genes (2):
- POU2F3 (POU class 2 homeobox 3): experiment (PMID 34659232)
- IL25 (interleukin 25): experiment (PMID 34659232)
